Organism: Homo sapiens
Source: Harmonizome dataset DisGeNET Gene-Disease Associations
Set type: disease
Association: gene-disease associations curated from genetic association studies
Measurement: genetic association by data aggregation from genome-wide association and other genetic association studies

Genes (208):
A2M, ABCB1, ABO, ACCS, ACE, ACOT7, ACR, ACSF2, ACSS2, ACTBL2, ACTG1, ACTG2, ADAMTS13, ADI1, ADIPOQ, AKT1, ALB, AMBP, ANXA2, APC, APEX1, APOE, APOH, AR, ARHGEF7,
ASCC1, AVP, BCL2, BDKRB2, CAD, CBS, CCL2, CCL7, CD40, CDSN, CHI3L1, CLEC1B, CORO7, COX7A2L, COX8A, CPB2, CRP, CSF2, CX3CL1, CXCL8, CXCR2, CYP2B6, CYP2C9, CYP3A4, CYP4V2,
DAND5, DNASE1, DNER, EDN1, EMD, ENTPD1, EPO, ESR1, ESR2, F10, F11, F13A1, F13B, F2, F3, F5, F7, F8, F9, FASLG, FASTK, FERMT3, FGA, FGB, FGG,
FHL5, FOXC2, FTO, FUNDC2, FURIN, GAS6, GCLC, GGCX, GP6, HABP2, HAMP, HIF1A, HLA-DPB1, HMGB1, HNRNPA1, HRG, IFNA1, IFNA13, IFNG, IL10, IL17A, IL18, IL1R2, IL2, IL4,
IL6, IL9, ITGAM, ITGB3, JAK2, KDR, KLKB1, KNG1, LDLR, LEP, LIPG, LMNA, LOC102724560, LPA, MARCHF1, MARCHF3, MICA, MIF, MMP1, MMP14, MMP2, MMP3, MMP9, MTHFR, MTR,
MTRR, MYH9, NDUFB2, NFKB1, NFKBIL1, NNT, NOS3, PADI4, PC, PCSK9, PECAM1, PIGM, PLA2G15, PLA2G1B, PLA2G2A, PLA2G6, PLAT, PLAU, PLG, PMM2, POTEM, POU2F3, PPP1R1A, PPP1R3B, PPP1R3C,
PRKCD, PRKRA, PROC, PROCR, PROS1, PTEN, PTGIR, PTGS2, PTPRC, PTS, RBBP6, REN, RETN, S100A9, SELL, SELP, SELPLG, SERPINA10, SERPINA3, SERPINC1, SERPIND1, SERPINE1, SERPINF1, SERPINF2, SETD1A,
SIRT1, SLC2A1, SLC44A2, SLC5A2, SLC9A3, SLC9A4, SLC9A5, SLC9A7, SLC9A8, SLC9A9, SPP1, STAT3, TCF21, TEK, TFPI, THBD, TLR9, TNF, TNFRSF1A, TNFSF11, TP53, TP63, TSPAN15, TSPAN18, TSPAN33,
TUBA1C, UGCG, VCAM1, VEGFA, VKORC1, VTN, VWF, ZNF415

Set: Deep Vein Thrombosis
Link: https://www.disgenet.org/browser/0/1/0/C0149871
